Organism: Mus musculus
Source: Alliance of Genome Resources curated wild-type expression
Aspect: anatomical structure

Genes expressed here (1):
- Krt14 (keratin 14): (TS24, immunohistochemistry) PMID:15843416

Structure: male prepuce skin
Identifier: EMAPA:30655
Parent terms: is a male reproductive system epithelium; part of prepuce of male; part of penis skin
